Cell type: T cytotoxic cell, Undefined, Hepatocellular Carcinoma
Species: Homo sapiens
Database: CellMarker 2.0
Papers: Analysis and Validation of Human Targets and Treatments Using a Hepatocellular Carcinoma-Immune Humanized Mouse Model. Hepatology (Baltimore, Md.) 2021 (PMID 33738839)
Tissue: Undefined
Condition: Hepatocellular Carcinoma

Marker genes (1):
- hCD8: experiment (PMID 33738839)
